Cell type: Common lymphoid progenitor cell, Undefined
Species: Homo sapiens
Database: CellMarker 2.0
Cell Ontology: CL:0000051
Tissue: Undefined
Condition: normal

Marker genes (4):
- CD34 (CD34 molecule): company (PMID )
- MME (membrane metalloendopeptidase): reported as CD10; company (PMID )
- CD45RA: company (PMID )
- CD38 (CD38 molecule): company (PMID )
